Adenocarcinoma of ovary ORPHA:213504
Homo sapiens, Enrichr library Orphanet Augmented 2021

Set type: genes associated with a disease
Resource: http://www.orphadata.org/

Genes (101):
- ADAM12 (ADAM metallopeptidase domain 12)
- ADAMTS12 (ADAM metallopeptidase with thrombospondin type 1 motif 12)
- APCDD1L (APC down-regulated 1 like)
- ARSJ (arylsulfatase family member J)
- AXL (AXL receptor tyrosine kinase)
- BGN (biglycan)
- BNC1 (basonuclin zinc finger protein 1)
- C1QTNF1 (C1q and TNF related 1)
- CAV1 (caveolin 1)
- CAV2 (caveolin 2)
- CAVIN1 (caveolae associated protein 1)
- CCDC80 (coiled-coil domain containing 80)
- CCL2 (C-C motif chemokine ligand 2)
- CCN2 (cellular communication network factor 2)
- CCN4 (cellular communication network factor 4)
- CD109 (CD109 molecule)
- CD59 (CD59 molecule (CD59 blood group))
- CDH11 (cadherin 11)
- CDH13 (cadherin 13)
- COL12A1 (collagen type XII alpha 1 chain)
- COL1A1 (collagen type I alpha 1 chain)
- COL1A2 (collagen type I alpha 2 chain)
- COL4A1 (collagen type IV alpha 1 chain)
- COL4A2 (collagen type IV alpha 2 chain)
- COL6A3 (collagen type VI alpha 3 chain)
- COL8A1 (collagen type VIII alpha 1 chain)
- CRIM1 (cysteine rich transmembrane BMP regulator 1)
- DAB2 (DAB adaptor protein 2)
- DLC1 (DLC1 Rho GTPase activating protein)
- ECM1 (extracellular matrix protein 1)
- EHD2 (EH domain containing 2)
- EMP1 (epithelial membrane protein 1)
- ESM1 (endothelial cell specific molecule 1)
- EVA1A (eva-1 homolog A, regulator of programmed cell death)
- EXT1 (exostosin glycosyltransferase 1)
- F3 (coagulation factor III, tissue factor)
- FAM114A1 (family with sequence similarity 114 member A1)
- FAP (fibroblast activation protein alpha)
- FBN1 (fibrillin 1)
- FN1 (fibronectin 1)
- FNDC3B (fibronectin type III domain containing 3B)
- FRMD6 (FERM domain containing 6)
- FST (follistatin)
- GEM (GTP binding protein overexpressed in skeletal muscle)
- GREM1 (gremlin 1, DAN family BMP antagonist)
- HAS2 (hyaluronan synthase 2)
- HRH1 (histamine receptor H1)
- HTRA1 (HtrA serine peptidase 1)
- IGFBP7 (insulin like growth factor binding protein 7)
- IL1A (interleukin 1 alpha)
- IL6 (interleukin 6)
- INHBA (inhibin subunit beta A)
- ITGAV (integrin subunit alpha V)
- ITGBL1 (integrin subunit beta like 1)
- LHFPL6 (LHFPL tetraspan subfamily member 6)
- LOX (lysyl oxidase)
- LRRC15 (leucine rich repeat containing 15)
- LTBP2 (latent transforming growth factor beta binding protein 2)
- LUM (lumican)
- MEDAG (mesenteric estrogen dependent adipogenesis)
- MMP1 (matrix metallopeptidase 1)
- MMP10 (matrix metallopeptidase 10)
- MMP14 (matrix metallopeptidase 14)
- MMP19 (matrix metallopeptidase 19)
- MMP2 (matrix metallopeptidase 2)
- MMP3 (matrix metallopeptidase 3)
- MYOF (myoferlin)
- NGF (nerve growth factor)
- NNMT (nicotinamide N-methyltransferase)
- NRP1 (neuropilin 1)
- NRP2 (neuropilin 2)
- P4HA2 (prolyl 4-hydroxylase subunit alpha 2)
- P4HA3 (prolyl 4-hydroxylase subunit alpha 3)
- PDCD1LG2 (programmed cell death 1 ligand 2)
- PDGFC (platelet derived growth factor C)
- PDLIM4 (PDZ and LIM domain 4)
- PHLDA1 (pleckstrin homology like domain family A member 1)
- PLAT (plasminogen activator, tissue type)
- PLAU (plasminogen activator, urokinase)
- POSTN (periostin)
- PRR16 (proline rich 16)
- PTX3 (pentraxin 3)
- PXDC1 (PX domain containing 1)
- RIN2 (Ras and Rab interactor 2)
- RND3 (Rho family GTPase 3)
- SDC4 (syndecan 4)
- SERPINB7 (serpin family B member 7)
- SERPINE1 (serpin family E member 1)
- SNAI2 (snail family transcriptional repressor 2)
- SRPX (sushi repeat containing protein X-linked)
- SRPX2 (sushi repeat containing protein X-linked 2)
- TFPI2 (tissue factor pathway inhibitor 2)
- TGFBI (transforming growth factor beta induced)
- TGM2 (transglutaminase 2)
- THBS1 (thrombospondin 1)
- THBS2 (thrombospondin 2)
- TIMP3 (TIMP metallopeptidase inhibitor 3)
- TNC (tenascin C)
- TNFRSF11B (TNF receptor superfamily member 11b)
- VEGFC (vascular endothelial growth factor C)
- WNT5A (Wnt family member 5A)
